Organism: Homo sapiens
Source: miEAA, GO Annotations indirect mature

microRNAs (105):
- hsa-miR-1913
- hsa-miR-324-3p
- hsa-miR-760
- hsa-miR-92b-3p
- hsa-miR-1908-5p
- hsa-miR-548ah-3p
- hsa-miR-2054
- hsa-miR-5586-3p
- hsa-miR-4706
- hsa-miR-378a-3p
- hsa-miR-6838-5p
- hsa-miR-4510
- hsa-miR-5196-5p
- hsa-miR-5197-3p
- hsa-miR-9500
- hsa-miR-433-3p
- hsa-miR-6127
- hsa-miR-96-3p
- hsa-miR-3155b
- hsa-miR-1224-3p
- hsa-miR-6791-3p
- hsa-miR-4438
- hsa-miR-124-3p
- hsa-miR-3120-3p
- hsa-miR-5571-3p
- hsa-miR-522-3p
- hsa-miR-3153
- hsa-miR-195-5p
- hsa-miR-4632-3p
- hsa-miR-93-5p
- hsa-miR-1255b-5p
- hsa-miR-16-5p
- hsa-miR-3173-3p
- hsa-miR-34a-5p
- hsa-miR-4747-5p
- hsa-miR-329-3p
- hsa-miR-376c-3p
- hsa-miR-18a-3p
- hsa-miR-4749-5p
- hsa-miR-1260b
- hsa-miR-200a-3p
- hsa-miR-548bb-3p
- hsa-miR-6733-5p
- hsa-miR-15a-5p
- hsa-miR-4519
- hsa-miR-1260a
- hsa-miR-484
- hsa-miR-548am-3p
- hsa-miR-3928-3p
- hsa-miR-4433a-5p
- hsa-miR-548d-3p
- hsa-miR-411-5p
- hsa-miR-6829-3p
- hsa-miR-4266
- hsa-miR-100-5p
- hsa-miR-24-3p
- hsa-miR-548j-3p
- hsa-miR-4779
- hsa-miR-548ac
- hsa-miR-15b-5p
- hsa-miR-6081
- hsa-miR-7853-5p
- hsa-miR-548ae-3p
- hsa-miR-27a-3p
- hsa-miR-22-3p
- hsa-miR-497-5p
- hsa-miR-6891-5p
- hsa-miR-224-3p
- hsa-miR-6787-5p
- hsa-miR-1910-5p
- hsa-miR-3915
- hsa-miR-6129
- hsa-miR-548z
- hsa-miR-3194-3p
- hsa-miR-6165
- hsa-miR-583
- hsa-miR-6077
- hsa-miR-541-5p
- hsa-miR-181d-3p
- hsa-miR-6739-5p
- hsa-miR-6130
- hsa-miR-663a
- hsa-miR-3934-5p
- hsa-miR-6783-5p
- hsa-miR-3155a
- hsa-miR-6834-5p
- hsa-miR-105-5p
- hsa-miR-548x-3p
- hsa-miR-7-5p
- hsa-miR-660-3p
- hsa-miR-4695-5p
- hsa-miR-6133
- hsa-miR-548aj-3p
- hsa-miR-558
- hsa-miR-545-3p
- hsa-miR-6875-5p
- hsa-miR-1255a
- hsa-miR-221-5p
- hsa-miR-4282
- hsa-miR-424-5p
- hsa-miR-548h-3p
- hsa-miR-3126-5p
- hsa-miR-548aq-3p
- hsa-miR-1281
- hsa-miR-8073

microRNA set: Grb2-EGFR complex (GO:0070436)
